# Tdp-43 Proteinopathies

Organism: Homo sapiens
Source: Harmonizome dataset DisGeNET Gene-Disease Associations
Set type: disease
Association: gene-disease associations curated from genetic association studies
Measurement: genetic association by data aggregation from genome-wide association and other genetic association studies

Genes (43):
C9orf72, NIPA1, THBS1, CPT1A, CSNK1E, TARDBP, ENC1, SUGP1, TMEM106B, PINK1, NUP62, RRM1, TPTEP2-CSNK1E, UNC5C, GTF2H1, CPT2, GLCE, SQSTM1, CSNK1D, SNCA, AP2A2, MAPT, CHPT1, CAMK2A, SIGMAR1,
SOD1, APOE, TCERG1, IGFALS, PPP1R15A, CDC7, MAPK3, PTK2, LONP1, VCP, GRN, KHDRBS1, HTT, GPNMB, CHMP2B, DCTN4, PABPN1, ATXN2

Link: https://www.disgenet.org/browser/0/1/0/C2718017
